# Golgi organization

Organism: Dictyostelium discoideum
Source: Gene Ontology annotations
Aspect: biological process
Evidence codes: IBA biological aspect of ancestor; IEA electronic annotation; IMP mutant phenotype; ISS sequence or structural similarity

A process that is carried out at the cellular level which results in the assembly, arrangement of constituent parts, or disassembly of the Golgi apparatus.

Genes annotated directly (5):
- cog2 (oligomeric Golgi complex component): involved in, IEA; IBA
- grpA (golgi reassembly stacking protein): involved in, IBA; IEA
- mtaA (XMAP215 family protein): acts upstream of or within, IMP PMID:15186508
- rab2A (Rab GTPase): involved in, ISS
- vmp1 (TMEM49 family protein): acts upstream of or within, IMP PMID:18550798 | involved in, IBA

Genes annotated directly: involved in, IBA (11):
empA, DDB_G0283055, cog7, DDB_G0288009, DDB_G0272746, DDB_G0271088, DDB_G0287445, empB, DDB_G0292524, empC, cog6

Further genes annotated to more specific terms (3):
- DDB_G0275331 (hypothetical protein)
- DDB_G0269942 (hypothetical protein)
- yipf5 (Yip1 domain-containing protein)

Identifier: GO:0007030
Synonyms: Golgi apparatus organization; Golgi organisation
Parent terms: is a organelle organization; part of endomembrane system organization
Child terms with annotated genes: vesicle fusion with Golgi apparatus (3)
